Organism: Macaca mulatta
Source: Gene Ontology annotations
Aspect: biological process
Evidence codes: IEA electronic annotation

Genes annotated directly (2):
- GATA6 (GATA binding protein 6): involved in, IEA
- MESP1 (mesoderm posterior bHLH transcription factor 1): involved in, IEA

Further genes annotated to more specific terms (1):
NOTCH1

GO term: cardiac vascular smooth muscle cell differentiation
The process in which a relatively unspecialized cell acquires specialized features of a cardiac vascular smooth muscle cell. A cardiac vascular smooth muscle cell covers the heart vasculature and lacks transverse striations in its constituent fibers.
Identifier: GO:0060947
Synonyms: heart vascular smooth muscle cell differentiation
Parent terms: is a cardiocyte differentiation; is a vascular associated smooth muscle cell differentiation; part of coronary vasculature development
Child terms with annotated genes: cardiac vascular smooth muscle cell development (1)
